# surfactant homeostasis

Organism: Macaca mulatta
Source: Gene Ontology annotations
Aspect: biological process
Evidence codes: IBA biological aspect of ancestor; IEA electronic annotation; ISS sequence or structural similarity

Any process involved in the maintenance of a steady-state level of a surface-active agent that maintains the surface tension of a liquid.

Genes annotated directly (7):
- ABCA3 (ATP binding cassette subfamily A member 3): involved in, IEA
- BPIFA1 (BPI fold containing family A member 1): involved in, IBA; IEA
- CTSH (cathepsin H): involved in, IEA; ISS
- LOC114674079: involved in, IEA
- LOC719235: involved in, ISS
- OAS1 (2'-5'-oligoadenylate synthetase 1): involved in, IEA
- SFTPD (surfactant protein D): involved in, IBA; IEA; ISS

Genes annotated directly: involved in, IBA (4):
MBL1 MBL2 ADGRF5 BPIFA4

Further genes annotated to more specific terms (1):
- TMEM63B (transmembrane protein 63B)

Identifier: GO:0043129
Parent terms: is a multicellular organismal-level chemical homeostasis
Child terms with annotated genes: surfactant secretion (1)
